# acetylcholine catabolic process

Organism: Caenorhabditis elegans
Source: Gene Ontology annotations
Aspect: biological process
Evidence codes: IBA biological aspect of ancestor; IDA direct assay; IMP mutant phenotype

The chemical reactions and pathways resulting in the breakdown of acetylcholine, the acetic acid ester of the organic base choline.

Genes annotated directly (2):
- ace-3 (Carboxylic ester hydrolase): involved in, IDA PMID:10891266; IDA PMID:3272166; IBA
- ace-1 (Acetylcholinesterase 1): involved in, IMP PMID:10438595; IDA PMID:10891266; IDA PMID:7835425; IDA PMID:8144590; 1 more

Identifier: GO:0006581
Synonyms: acetylcholine breakdown; acetylcholine catabolism; acetylcholine degradation
Parent terms: is a acetylcholine metabolic process; is a catabolic process
Child terms with annotated genes: acetylcholine catabolic process in synaptic cleft (2)
